Organism: Mus musculus
Source: Gene Ontology annotations
Aspect: biological process
Evidence codes: IBA biological aspect of ancestor; IEA electronic annotation; IMP mutant phenotype; ISO sequence orthology; ISS sequence or structural similarity; NAS non-traceable author statement

Genes annotated directly (17):
- Klhl12 (kelch-like 12): involved in, ISS; IBA; IEA; ISO
- Lrrk2 (leucine-rich repeat kinase 2): involved in, IMP PMID:25201882; IEA; ISO
- Mia3 (MIA SH3 domain ER export factor 3): involved in, ISS; ISO
- Pef1 (penta-EF hand domain containing 1): involved in, ISS; IBA; IEA; ISO
- Preb (prolactin regulatory element binding): acts upstream of or within, ISO | involved in, ISS; ISO; IEA
- Sar1a (secretion associated Ras related GTPase 1A): involved in, ISS; ISO
- Tfg (Trk-fused gene): involved in, IEA
- Trappc1 (trafficking protein particle complex 1): involved in, NAS PMID:27066478
- Trappc11 (trafficking protein particle complex 11): involved in, NAS PMID:27066478
- Trappc12 (trafficking protein particle complex 12): involved in, NAS PMID:27066478
- Trappc2 (trafficking protein particle complex 2): involved in, NAS PMID:27066478
- Trappc2l (trafficking protein particle complex 2L): involved in, NAS PMID:27066478
- Trappc3 (trafficking protein particle complex 3): involved in, NAS PMID:27066478
- Trappc4 (trafficking protein particle complex 4): involved in, NAS PMID:27066478
- Trappc5 (trafficking protein particle complex 5): involved in, NAS PMID:27066478
- Trappc6a (trafficking protein particle complex 6A): involved in, NAS PMID:27066478
- Trappc8 (trafficking protein particle complex 8): involved in, NAS PMID:27066478

Genes annotated directly: involved in, ISS; IEA; ISO (5):
Cul3 Mapk15 Sec16a Pdcd6 Sar1b

Complexes and other annotated entities (1):
- TRAPP III complex: involved in, NAS PMID:27066478

GO term: COPII vesicle coat assembly
The addition of COPII proteins and adaptor proteins to ER membranes during the formation of transport vesicles, forming a vesicle coat.
Identifier: GO:0048208
Synonyms: COPII coating of ER-derived vesicle; COPII vesicle coat formation; COPII vesicle coating
Parent terms: is a vesicle coat assembly; is a protein-containing complex assembly; part of COPII-coated vesicle budding
